Organism: Arabidopsis thaliana
Source: Gene Ontology annotations
Aspect: molecular function
Evidence codes: IBA biological aspect of ancestor; IEA electronic annotation

Genes annotated directly (2):
- PUR2 (Glycinamide ribonucleotide (GAR) synthetase): enables, IEA; IBA
- PUR5 (phosphoribosylformylglycinamidine cyclo-ligase, chloroplast / phosphoribosyl-aminoimidazole synthetase / AIR synthase (PUR5)): enables, IBA

GO term: phosphoribosylamine-glycine ligase activity
Catalysis of the reaction: 5-phospho-D-ribosylamine + ATP + glycine = N(1)-(5-phospho-D-ribosyl)glycinamide + ADP + 2 H+ + phosphate.
Identifier: GO:0004637
Parent terms: is a ligase activity, forming carbon-nitrogen bonds
